PSMB3 (Homo sapiens): relations recorded in MSigDB transcription factor motif sets

PSMB3 has its expression controlled by IRF1; MYC; PITX2; POU3F1; SP1.